Organism: Homo sapiens
Source: miEAA, GO Annotations indirect mature

microRNAs (25):
- hsa-miR-1289
- hsa-miR-19b-3p
- hsa-miR-218-1-3p
- hsa-miR-26b-5p
- hsa-miR-302c-5p
- hsa-miR-3184-3p
- hsa-miR-3198
- hsa-miR-320a-3p
- hsa-miR-320b
- hsa-miR-320c
- hsa-miR-320d
- hsa-miR-320e
- hsa-miR-3691-3p
- hsa-miR-4294
- hsa-miR-4309
- hsa-miR-4429
- hsa-miR-4644
- hsa-miR-4722-5p
- hsa-miR-4768-3p
- hsa-miR-485-5p
- hsa-miR-516b-5p
- hsa-miR-552-5p
- hsa-miR-6089
- hsa-miR-6721-5p
- hsa-miR-7112-5p

microRNA set: sphingomyelin metabolic process (GO:0006684)
